Organism: Rattus norvegicus
Source: Gene Ontology annotations
Aspect: biological process
Evidence codes: IBA biological aspect of ancestor; IDA direct assay; IEA electronic annotation; IMP mutant phenotype; ISO sequence orthology; ISS sequence or structural similarity

Genes annotated directly (12):
- Arrb1 (arrestin, beta 1): involved in, IDA PMID:37209686; IDA PMID:38175886; ISO
- Arrb2 (arrestin, beta 2): involved in, ISO
- Gipr (gastric inhibitory polypeptide receptor): involved in, IDA PMID:8928774
- Grk1 (G protein-coupled receptor kinase 1): involved in, ISO
- Grk2 (G protein-coupled receptor kinase 2): acts upstream of or within, ISO | involved in, IMP PMID:17908240; IDA PMID:18223549; IMP PMID:30075183; IBA; 2 more
- Grk3 (G protein-coupled receptor kinase 3): involved in, IDA PMID:20837135; IMP PMID:8381966; IBA; IEA; 1 more
- Grk4 (G protein-coupled receptor kinase 4): involved in, IMP PMID:15166006; ISS; IEA; ISO
- Grk5 (G protein-coupled receptor kinase 5): involved in, IMP PMID:30075183; IMP PMID:8626574
- Grk6 (G protein-coupled receptor kinase 6): involved in, IDA PMID:12810562; IMP PMID:17908240; IEA; ISO
- Grm5 (glutamate metabotropic receptor 5): involved in, IDA PMID:12514208
- Ly6g6e (lymphocyte antigen 6 family member G6E): acts upstream of or within, ISO
- Ptger3 (prostaglandin E receptor 3): involved in, IMP PMID:9350980

Further genes annotated to more specific terms (10):
ENSRNOG00000063241, Drd3, Adm, Dnm1, Calca, Gtf2h2, Pld2, Drd2, Sag, Dnm2

GO term: desensitization of G protein-coupled receptor signaling pathway
The process that stops, prevents, or reduces the frequency, rate or extent of G protein-coupled receptor signaling pathway after prolonged stimulation with an agonist of the pathway.
Identifier: GO:0002029
Synonyms: desensitisation of G-protein coupled receptor protein signalling pathway; desensitization of G-protein coupled receptor protein signaling pathway
Parent terms: is a negative adaptation of signaling pathway; is a negative regulation of G protein-coupled receptor signaling pathway
Child terms with annotated genes: G protein-coupled receptor internalization (14)
